Phenotype: heme A absent from cell
Species: Schizosaccharomyces pombe
Database: PomBase single-locus phenotype annotations
Description: A cell phenotype in which the amount heme A measured in a cell is too low to detect.
Identifier: FYPO:0008143
Parent terms: is a heme absent from cell

Genes whose perturbation gives this phenotype (2):
- cox10 (protoheme IX farnesyltransferase): cox10delta (deletion, Enzyme assay data) PMID:11248251
- etp1 (monooxygenase-ferredoxin fusion protein): etp1delta (deletion, Enzyme assay data) PMID:11248251
